Organism: Homo sapiens
Source: miEAA, miRTarBase mature

microRNAs (50):
- hsa-miR-1236-3p
- hsa-miR-138-2-3p
- hsa-miR-149-5p
- hsa-miR-1910-3p
- hsa-miR-2682-5p
- hsa-miR-3120-5p
- hsa-miR-3190-3p
- hsa-miR-342-5p
- hsa-miR-346
- hsa-miR-34b-5p
- hsa-miR-3909
- hsa-miR-4310
- hsa-miR-449c-5p
- hsa-miR-4651
- hsa-miR-4652-3p
- hsa-miR-4664-5p
- hsa-miR-4687-5p
- hsa-miR-4690-3p
- hsa-miR-4736
- hsa-miR-4743-3p
- hsa-miR-5093
- hsa-miR-5186
- hsa-miR-5193
- hsa-miR-5196-3p
- hsa-miR-562
- hsa-miR-5685
- hsa-miR-582-3p
- hsa-miR-608
- hsa-miR-6511a-5p
- hsa-miR-660-3p
- hsa-miR-6737-5p
- hsa-miR-6747-5p
- hsa-miR-6780a-3p
- hsa-miR-6806-5p
- hsa-miR-6808-5p
- hsa-miR-6812-5p
- hsa-miR-6819-5p
- hsa-miR-6833-5p
- hsa-miR-6852-3p
- hsa-miR-6881-3p
- hsa-miR-6888-3p
- hsa-miR-6893-5p
- hsa-miR-7111-3p
- hsa-miR-7114-5p
- hsa-miR-7155-5p
- hsa-miR-7157-5p
- hsa-miR-744-5p
- hsa-miR-7844-5p
- hsa-miR-877-3p
- hsa-miR-940

microRNA set: ESS2
